ligase activity, forming phosphoric ester bonds
Xenopus tropicalis, Gene Ontology annotations

Catalysis of the joining of two molecules, or two groups within a single molecule, via a phosphoric ester bond, with the concomitant hydrolysis of the diphosphate bond in ATP or a similar triphosphate.

Identifier: GO:0016886
Parent terms: is a ligase activity
Child terms with annotated genes: DNA ligase activity (3); RNA-3'-phosphate cyclase activity (1); RNA ligase activity (1)
Aspect: molecular function
Evidence codes: IEA electronic annotation

Genes annotated directly (1):
- rtcb (RNA 2',3'-cyclic phosphate and 5'-OH ligase): enables, IEA

Further genes annotated to more specific terms (4):
- lig1 (ligase I, DNA, ATP-dependent)
- lig3 (ligase III, DNA, ATP-dependent)
- lig4 (ligase IV, DNA, ATP-dependent)
- rtca (RNA 3'-terminal phosphate cyclase)
